# hsa-miR-143-3p

Organism: Homo sapiens
Source: Harmonizome dataset MiRTarBase microRNA Targets
Set type: microRNA
Association: target gene-microRNA associations from low-throughput or high-throughput microRNA targeting studies
Measurement: association by data aggregation

Genes (17):
- MDM2 (MDM2 proto-oncogene)
- MACC1 (MET transcriptional regulator MACC1)
- SERPINE1 (serpin family E member 1)
- MYO6 (myosin VI)
- BCL2 (BCL2 apoptosis regulator)
- COL1A1 (collagen type I alpha 1 chain)
- FSCN1 (fascin actin-bundling protein 1)
- MT-CO2 (mitochondrially encoded cytochrome c oxidase II)
- AKT1 (AKT serine/threonine kinase 1)
- KRAS (KRas proto-oncogene, GTPase)
- HK2 (hexokinase 2)
- MAPK7 (mitogen-activated protein kinase 7)
- FNDC3B (fibronectin type III domain containing 3B)
- MMP13 (matrix metallopeptidase 13)
- DNMT3A (DNA methyltransferase 3 alpha)
- FHIT (fragile histidine triad diadenosine triphosphatase)
- HRAS (HRas proto-oncogene, GTPase)

Link: http://mirtarbase.mbc.nctu.edu.tw/php/detail.php?mirtid=MIRT006469
